microRNA set: synaptic transmission, GABAergic (GO:0051932)
Species: Rattus norvegicus
Database: miEAA, GO Annotations indirect mature

microRNAs (2):
rno-miR-124-3p rno-miR-140-3p
